Gene group: Kinetochore mis12 complex - nf1a variant (MIS12A)
Species: Drosophila melanogaster
Database: FlyBase gene groups
Identifier: FBgg0001869
Parent terms: subgroup of Kmn protein network (KMN)

Members (3):
- Kmn1 (kinetochore Mis12-Ndc80 network component 1)
- Mis12 (Mis12)
- Nnf1a (Nnf1a)
